Organism: Caenorhabditis elegans
Source: Alliance of Genome Resources curated wild-type expression

Genes expressed here (4):
- unc-130 (Forkhead box protein unc-130): (Nematoda Life Stage, in situ reporter) PMID:11018016
- mab-7 (Protein male abnormal 7): (Nematoda Life Stage, in situ reporter) PMID:17959165
- sin-3 (Paired amphipathic helix protein sin-3): (Nematoda Life Stage, in situ reporter) PMID:17506990
- ram-5 (ZP domain-containing protein): (Nematoda Life Stage, in situ reporter) PMID:10899109

Structure: R1stL
Post-embryonic cell of pedigree V5L.pppppapp, male sensory rays, structural cell.
Identifier: WBbt:0004044
Synonyms: V5L.pppppapp
Parent terms: is a post-embryonic cell; is a ray structural cell; part of ray 1 left
